Organism: Danio rerio
Source: Gene Ontology annotations
Aspect: biological process
Evidence codes: IBA biological aspect of ancestor; IGI genetic interaction; IMP mutant phenotype; ISS sequence or structural similarity

Genes annotated directly (10):
- grhl3 (grainyhead like transcription factor 3): acts upstream of or within, IGI with ZFIN:ZDB-MRPHLNO-141230-25, ZFIN:ZDB-MRPHLNO-180514-1 PMID:29242584
- vaspb (vasodilator stimulated phosphoprotein b): involved in, IBA
- prickle1b (prickle homolog 1b): involved in, IBA
- pcsk9 (proprotein convertase subtilisin/kexin type 9): acts upstream of or within, IMP PMID:40788992
- tdgf1 (teratocarcinoma-derived growth factor 1): acts upstream of or within, IMP PMID:26366681
- ccdc85b (coiled-coil domain containing 85B): acts upstream of or within, IMP PMID:25009281
- phactr4b (phosphatase and actin regulator 4b): involved in, ISS
- arhgef19 (Rho guanine nucleotide exchange factor 19): acts upstream of or within, IGI with ZFIN:ZDB-MRPHLNO-141230-25, ZFIN:ZDB-MRPHLNO-180514-1 PMID:29242584
- bbs9 (Bardet-Biedl syndrome 9): acts upstream of or within, IMP PMID:22479622
- phactr4a (phosphatase and actin regulator 4a): involved in, ISS

GO term: neural tube closure
The last step in the formation of the neural tube, where the paired neural folds are brought together and fuse at the dorsal midline.
Identifier: GO:0001843
Parent terms: is a tube closure; part of primary neural tube formation
